# positive regulation of STAT cascade (GO:1904894)

Organism: Danio rerio
Source: FishEnrichr library GO Biological Process 2018
Set type: genes annotated to a Gene Ontology biological process

Genes (11):
- smtlb (somatolactin beta)
- supt5h (SPT5 homolog, DSIF elongation factor subunit)
- gh1 (growth hormone 1)
- lepr (leptin receptor)
- il7r (interleukin 7 receptor)
- smtla (somatolactin alpha)
- ghra (growth hormone receptor a)
- jak2a (Janus kinase 2a)
- prl (prolactin)
- prl2 (prolactin 2)
- ghrb (growth hormone receptor b)
